FUS (FUS DNA/RNA binding protein) (part 2 of 2)
Homo sapiens, TFLink, small- and large-scale evidence

Targets, continued:
CHDH, ANP32B, PIP4K2C, HSF1, CCT5, TPD52, B3GLCT, DIS3L2, AP3M2, GCLM, ZNF445, PAK4, OMA1, VEZF1, SPPL2B, TMEM203, ACOX3, EEIG2, SUCLG2, CHSY3, PSMF1, EIF3A, ACY1, RNF19B, GPSM2,
GNL1, REEP6, HDAC3, RAC3, LRRC42, TTC7A, TSLIG1, APRT, VANGL2, FRG1, UBAC1, IPO11, MEIOB, SRPK2, SIX4, PTPRF, RNF141, PHRF1, TCTA, XXYLT1, DBNL, DEPDC4, SNAPIN, IL1RAP, PALLD,
ABCA3, HPF1, ERMP1, ANKIB1, SLC16A3, WDR37, CREBL2, CCDC69, ACBD4, C16orf86, TRMT1L, ATP5PF, FAIM, ZDHHC8, ACAD10, HAGH, PDE8A, COCH, RHBDF1, GALNT10, RPAP1, CACNA1D, MMS19, PEX10, CDS2,
CEP170B, NDUFV1, UBE2Q2, RBM6, CCND3, HMGN1, MAP7D1, TBC1D31, SOX13, WDR90, SRD5A1, ZBTB12, ARVCF, TBCB, CINP, PER2, C19orf73, JOSD2, GSKIP, ZFPL1, STRIP2, DCUN1D1, HILPDA, PABPN1, NAA40,
SPECC1L, MESD, KCTD5, FCHO2, GARS1, MAP2K2, CLDN3, YRDC, USP34, DIS3L, IPO5, CCT6A, GLI4, SUB1, EFHB, RRP12, TUBG1, WWC2, F3, KIZ, AFTPH, PAM, ATP13A3, LHX6, RBM34,
MRS2, GABARAPL2, EIF2AK2, CDC37L1, SRPK1, EZR, UBE2F-SCLY, VPS36, ARMC7, SLC11A2, OTUD4, NPL, MCOLN1, PGM1, DIP2A, SPIDR, MLF2, DHRS3, FERMT1, ARHGEF11, TTLL7, DCAKD, AKAP13, NAV2, FIGN,
EXOC2, SLC25A20, DIXDC1, CASKIN2, ATP1B3, CSRNP1, FKRP, C2orf92, HPS1, ADAM19, HM13, TCEA1, TGFBRAP1, PITPNA, MYBL1, ATAD3A, SERINC5, CRYM, GRINA, PLEKHF1, GDF7, PCMT1, SYNRG, PTCH2, IL17RD,
PRDM11, TMEM147, ABHD11, MLXIPL, BIRC5, KRIT1, LRRC1, RPRML, TPMT, COMMD7, FBXO27, PET117, GPD1L, NPFFR1, ARHGEF10, H2AC12, TRMU, PLCB3, LIMK2, KCMF1, ZXDC, NOS1AP, PALB2, RC3H1, JRK,
ZNRF1, CCN2, SLC26A6, RHBDF2, DAB2IP, TAFAZZIN, EIF4E2, JADE2, PBX3, TRIM36, CLN8, TFDP2, RASSF4, XPC, PRDX1, ADPRH, STXBP6, ENOSF1, SNX24, MTMR3, ACAP3, NUCB2, ZNF57, STARD6, TLL2,
PLEKHA6, RPL36AL, C1orf50, MRPL54, ACVR1C, MYH14, KHDRBS1, ZFP69B, BEND3, OTUD7B, ELOVL2, MEAF6, CAMK1, REST, ANKEF1, RBMS1, ZBTB45, TXNRD2, ADSS2, PDZD2, CPD, PTGES3, ABHD6, VAPB, SNAPC4,
CCT6B, GUK1, NSUN5, RHOB, FDXR, CALU, RNF2, PAQR3, LAMTOR1, TMEM198, TMEM150A, NSUN7, HNRNPH1, PER3, FJX1, SMAD9, CCDC38, ROCK2, MKS1, ZNF583, TTC19, AP4E1, RFK, UPK3BL1, ITGA6,
PLCB1, MAPK3, YIF1B, FAM219B, CANT1, TTC28, PAIP1, DERPC, SHMT1, CACNA1C, STARD7, SOWAHB, BOLA1, ASIC3, EXT2, RPS21, CEMIP2, KHNYN, BARD1, PAPSS2, RNPEP, RTKN, AK5, RNF11, ALDOC,
PPP1R14A, IMMP2L, SUN1, SERPINB9, SLIT1, TM9SF1, CERCAM, RUFY3, CDC14B, CIMIP2C, STXBP2, EP400, CDC42, EEF1AKMT4, TMEM14B, EIF5, IDE, CTDSP1, HMGA1, USF2, NDUFAB1, MAK16, CAMLG, SRSF8, EXOSC1,
RHBDD2, PLA2G12A, AADAT, WDR45B, PHYHIPL, RYBP, VCF1, DNLZ, MAT2B, SEC13, MTUS1, RNASEH2A, TIPARP, RNF166, RUFY4, CHMP2A, COA8, ENTPD2, THAP7, EFNA3, TCF3, NT5M, PSMA7, GRHL1, KCNK5,
VEPH1, MRPS2, RNF214, STAT5A, HYAL3, ASXL2, PPM1D, IPO13, RFX1, FA2H, CTDP1, C18orf54, VEGFA, TCAF1, NCK1, PTCD1, PITPNM2, PPP2CA, SMARCA4, SRP68, FRMD3, MICU3, SCRIB, DOCK4, VWA8,
EIF1, ARAP1, EFHC1, PCYOX1, UNC119, GFOD2, ZNF251, CPEB4, WBP2, PLEKHJ1, CDKN1A, ZNF606, VPS26C, MBNL3, HDLBP, ASPHD1, PTPA, PPP2R5B, ITGB1BP1, ARL4C, ADD3, TMEM43, TTC14, NUP37, C6orf62,
PYCR3, KLHL12, SBF2, NXF1, PLIN2, LMLN, HERC1, PSCA, TTYH3, IFT22, FAM187A, ZFTA, AUTS2, AUH, PNPLA3, PSMD13, ATG2A, TIMCC, SCAP, KCTD17, SF3A1, CEP19, KCNH6, TPRG1L, NRSN2,
ADPGK, LRP11, FAM222B, DIDO1, KGD4, ANLN, PUF60, DLEU1, SLC35D2, LBX2, GSDMD, LONRF3, LHFPL5, NUDT6, RCN1, IL1R1, XPO7, ENHO, HMOX1, AKIP1, H1-0, UIMC1, KLF13, MEX3D, GNG12,
DEXI, CDK9, MYO5C, FBXO6, PGAP1, ANKRD18B, NUP98, GRK2, CEBPG, THUMPD2, MTAP, TRIB3, CLPSL2, B4GALNT1, MFGE8, KAZALD1, XPO6, PCID2, ZNF574, SLC41A1, RPN1, STIP1, RAB18, MACROD1, ALYREF,
CCDC51, HHEX, APBB2, USHBP1, HSPA8, PDCD6, CHTF8, HSP90AA1, CMTM4, MAN1A1, THAP5, ZNF143, TEDC1, H1-10, RHOD, DOCK11, SRGAP1, AMN, BBX, NIPBL, GCFC2, INCA1, QTGAL, DTNA, PDK2,
BICRA, FTCDNL1, RERE, ZYG11A, AGPAT3, SIRPA, DUSP5, SLC35C1, TAF9, TDP1, RPGRIP1, STX18, PACS1, GFPT2, VPS28, RTL10, PRKCZ, HTRA2, TM9SF3, COBLL1, FAM184A, TBX18, TNIP2, NOL7, RXYLT1,
ARL4D, GFUS, HERC4, GMEB2, DCAF6, CLTA, UHRF2, RAP1GAP, RANBP10, MED16, TIGD1, ECI1, GTF3C6, PPP3CA, CHKB, PRSS27, SIK3, PON3, HSPB6, ZFAND5, HPCA, FYN, USP14, ZNF555, ANKRD39,
PHF19, LARP1B, COG2, H2BC12, USP24, ORMDL1, ERN1, TPK1, NFKB1, STAU2, ID1, JKAMP, DEF8, TMEM79, BRI3, ARID1A, EGLN2, CCDC171, KTI12, G2E3, UBE2Z, NAA20, OLA1, CFAP77, DTX4,
WDR54, C12orf57, ADAM22, RERG, RECQL4, CGGBP1, RAB24, ID2, ZNF680, PIP5KL1, PCNX1, ALG11, ITGB2, TENM3, DCK, ZFP1, SLC17A9, SLC35E3, DNAAF3, UBAC2, NTHL1, KDELR3, FAM78A, CEP250, MKKS,
ZNF497, TMEM250, C8orf76, KCNC1, MACO1, RGS12, BSG, CHAF1B, TRIR, SLC35F3, TECPR1, MYPOP, DMAC2L, ZNF446, RPL18A, CPSF7, PAFAH1B3, SLC22A31, SLC9A5, PPM1G, ENO1, BLCAP, BCAP31, ARGLU1, USP31,
SURF1, KLHL2, ISG15, FAM161B, HTR7, EIF3M, RAI1, BAP18, USP38, ATF4, MCM7, MVB12A, PDLIM1, AGFG1, ALG3, MAFG, APMAP, TMEM62, ZNF213, STEAP2, CTNNB1, TBCCD1, RHBDD1, ANTXR2, CNOT9,
ERO1A, CALHM6, CTSA, CRY2, TNFAIP8, MTHFSD, MYBL2, DGCR2, OCRL, SMPD2, FAM13A, ZDHHC1, ZNF706, TBC1D5, STKLD1, PFDN4, THAP3, PAPPA, CAAP1, OSBPL6, NUP153, ARPC5, NFKBIZ, GNA13, PHETA1,
CAPRIN2, ABHD15, DNAH10, VSIR, LYNX1, PJA2, MCL1, DAZAP1, MEF2D, HMGCL, MTR, UFSP2, MBLAC2, COX17, ABHD3, STIMATE, MAU2, DPYSL4, GZF1, NICOL1, IMP4, ZNF638, DUSP10, CAMSAP2, SGMS1,
CRACR2B, SNX13, TNNC2, NOP53, AKAP7, ARF6, AANAT, ZNF76, CAPN1, GOLGA1, TULP3, TOP3B, SQLE, RAD9A, IFNGR1, FBH1, CCDC148, CLSTN1, GCC2, PGM3, QKI, CST3, CRACR2A, CKB, ULK1,
CERS4, OBSCN, STAG2, MAPK8, PHC2, MIMS1, LRRC23, NEIL1, ELMO2, TEX22, DNPEP, HSDL2, GPI, OSBPL10, BAP1, LAMTOR2, FHL3, TJP3, TTC4, EIF4H, BRD9, DNAJC21, BCL2L1, GPR107, TSEN2,
NR2C1, USP39, RBAK, SSBP2, SLC20A2, CREBRF, PALS2, TRAK2, UBE2G2, TJAP1, LRRC56, REXO4, SEMA7A, CHERP, UQCRC1, PCSK7, DNAAF8, HIP1, SDC4, LUC7L, GDI2, CTSZ, POM121, SYNE2, CAPNS1,
RPS2, PPP1R7, LMO4, WDR83, LARGE1, DUSP15, FBXL3, IKZF2, CCDC157, DPP8, KLKB1, KIF13A, SEZ6, GADD45GIP1, CARINH, DECR2, LATS2, RABEP2, EPS8, PRDM2, SPATA2, RHBDD3, EPCAM, ZNF511-PRAP1, S100A10,
UBAP2, COPS6, TRIP13, TSEN34, RPS15A, TOMM20L, ACADVL, ZCCHC14, NPEPPS, TMEM132B, CLN5, FN3K, ZFAND1, ZMYM4, SAP30, YOD1, PTK6, PTPMT1, PM20D2, EPM2A, SPG11, MICAL1, MRPS7, RAD51, SLC25A5,
CLK1, TM7SF2, GAS2, WASHC2A, CSNK2A2, NT5E, SLC2A8, RPS3, NSD3, TNFRSF1B, TMBIM1, SIRT5, PCBP2, METRN, ANGPTL4, RNF31, UQCC6, CFAP96, ANKRD18A, STARD10, PGM2, CASZ1, ERCC6L2, RPL22, KIAA1328,
MEAK7, PRMT2, DNAJC27, IER5, CHMP3, PARD6B, ZBTB20, SAMD15, PLA2G15, RIC1, SIRAL2, LRRC57, GPR137, KDM3B, CYFIP1, RSPH14, ANKRD12, HSD11B1L, USP48, NR2C2, RPS6KA4, FAM114A1, NIPA1, CARHSP1, CEMP1,
TOE1, MCAM, PLK5, ABCB9, ZC3H10, C17orf107, HOXC9, PRRG4, GSTP1, CISH, PANK3, CRLF3, CXADR, NOM1, RPIA, GAS2L3, FGFR3, RAB27A, MCM9, CSPP1, FADS3, RAB4A, DNM1L, PCBP4, ADGRG6,
TBL2, RGS14, NPPC, NAA16, ZSCAN2, ATG16L1, MIX23, TUBB8, MPC1, FAM47E, REV1, PAX6, NAGLU, WNK1, SH3BGRL3, LRRC47, MAPKAPK5, MLLT1, QSER1, MKLN1, GALE, CLK3, CIB2, SLC39A6, UBE2E1,
MOB3A, MAN2B2, ATOX1, CENPP, CHLSN, BCAT1, CAMKV, FECH, LFNG, FH, RHBG, SH2D2A, NXPH3, ADCK5, AEN, PIP4P1, KCTD9, CREBBP, PIMREG, LRRC27, AOPEP, C9orf78, SPRYD7, ZFHX2, NOG,
PDP1, EMX1, SGK3, PRPF40A, B4GALT4, UGGT1, ZDHHC4, STX5, HGFAC, HSPA4L, RBM48, PTPRU, RNF103, MPST, TMEM231, CNTNAP2, ARHGAP22, JADE1, CORO1C, FCHSD2, TMEM41B, KCNAB2, CFAP263, RRP1, ALG5,
ACAD8, SREBF2, TRPT1, PIAS3, SKIL, TBKBP1, PHLPP2, IGFBPL1, CORO1A, ACO1, DENND1B, LMTK2, SLCO4C1, TLE6, MAP2K7, CCDC6, SLC35B2, ASB6, HACD2, DPY19L1, SLC25A1, HDGF, SETD2, ELAVL1, SCARB2,
PAICS, RANBP9, PGLS, COPS9, CORO1B, SLC2A13, DOCK7, PLCXD2, AK7, HSBP1L1, APP, DENND5A, KANK3, MAP4K4, MED22, TRAPPC14, EXOC6B, N4BP3, SPINK2, ANP32E, LMF2, SMTN, FAM162A, CELSR2, VARS2,
PURA, PFKFB3, HIBADH, IL5RA, HES4, EPB41L5, FAM169A, CMBL, PANX2, SMIM8, MADD, PRELID2, TLX1, MAD1L1, EXOC5, SHFL, NUDC, SLC25A22, PNPLA8, SYN1, CDC42EP1, STAT1, SUPT3H, CUL4A, FAM228B,
WIPF2, BOP1, TBL3, PREX1, TSPAN14, CFL1, PSMD6, POLD3, RPLP2, HNRNPF, ZNF654, ATG13, RPRD2, LRP10, HEBP1, KDSR, TMTC2, YES1, CHST3, PHAX, HEXIM2, AREG, BLOC1S2, SDCCAG8, TPGS2,
CHD4, NIT2, MAPKAPK3, AHDC1, BTG1, CPE, MRPL15, ATF7IP2, ASPSCR1, UBP1, PTS, FBXO32, DLL1, CFAP210, RRAS2, C5orf63, CCNE2, MCFD2, KLF10, GINS4, RO60, AGBL2, RRP36, TANGO6, PKN3,
ARL6IP6, PPP1R12A, USP12, CENPBD1P, BTBD9, WDR4, FAM220A, UBTD2, D2HGDH, AP4B1, DHX30, TTLL11, RIC8A, NIPA2, MTFMT, ARHGEF12, DPH6, FSCN1, TENT4B, EFNA1, RANBP2, SLC25A11, FAM199X, SNCAIP, OSR2,
NKIRAS2, MARK2, KIAA1671, EPB41L4B, LDB1, NDEL1, OAZ1, NXPE3, PPHLN1, SLC26A1, LNPK, RNF167, APLP2, GLYR1, PRKAB2, FAM53A, ACVR1, NUBPL, SRR, SF3A2, C11orf24, ATG12, PTPRD, RCN2, ZDHHC3,
PIGV, RCBTB2, SFR1, EOGT, SPTB, WWC1, SEC11C, RPS20, MAN1B1, TST, USP33, SPACA9, RBPJL, ABCB6, DLK1, PROKR1, RBSN, UNC79, NDUFA11, TAOK1, ERI2, RBM17, MAFB, B3GALNT2, MYRF,
CTDSPL, MGAT5B, PREP, HAUS3, UBE2V1, EPC2, ZFYVE21, SLC10A4, ADRA2C, PDCD2, AHRR, ERRFI1, RGS7, AGO1, SH3GL3, SNX17, RCOR3, STK35, AKT3, FARP2, STK33, ICE2, ZFP14, TESC, ATP7B,
IFNAR2, MINDY1, MIXL1, PKP4, SLC66A3, FAM241A, TMA7, CCDC62, NDE1, TAB1, SYNM, IMMT, CBX3, RETREG3, DENND4C, GGA2, CCDC112, CLEC16A, GIT2, IBA57, SP4, DUSP3, ITSN1, DRG1, METAP1D,
USP49, TMEM120B, MRPS5, FMR1, PLXNB1, ZNF581, OSBPL5, RETREG2, LRRC37A3, MAEA, ARHGAP4, SYNCRIP, TMEM60, AK3, MRPS34, SFXN1, ALKBH5, SEC24A, TBC1D8, MXI1, SLC6A6, ZBED5, ACTB, CCDC87, CAND1,
ORC2, RNASEH2B, KIF21B, SRD5A3, ZNF580, NPHP4, POLR2J3, RASIP1, ASCC2, MUS81, ACTR2, HMGXB3, C18orf32, INHA, KLC3, INPP5A, BRAF, RNMT, DHX37, PKD2, SNAPC5, ZNF747, LRRC59, DCAF8, F12,
LANCL2, ANKRD52, NSD2, ZFYVE28, SSH1, CPSF6, EEF1D, FCHO1, ABCB10, MORC3, DHCR24, H2AC11, ZNF410, RAB40C, THAP4, ZNF792, DGKE, CFAP97, LMNB1, TMEM127, EXTL3, HUS1, KPNA1, MARCHF6, STX3,
SMS, CEP76, IQCC, CTNNAL1, ZNF527, ZNF341, DNAAF5, EMC3, RABEP1, PSAT1, NEDD4L, AUP1, FBXO36, AXL, SERTAD2, SKI, CORO7, GPN3, SLC13A3, ADGRE3, WASHC2C, SCLY, NBN, CPNE1, COX15,
COQ9, RAB5IF, HECA, HLCS, RPS27L, JSRP1, ANKS6, TUT7, MIPOL1, PSEN1, SEPTIN2, SLC66A1, FUT8, TMEM41A, NFS1, DTD2, TGIF2-RAB5IF, DYRK1A, UCHL5, TXNL4A, UBALD2, HMGB1, DAP3, TMED9, ZEB1,
FOXK2, CEP170, GLUL, SDK1, KDELR2, RUNX1, KIF27, CRIM1, CCBE1, ZNF488, RRP8, HYI, NBPF1, CRTAP, SLC25A23, TRAF7, GNPNAT1, SACK1D, ODC1, RUVBL2, UBR3, NECTIN2, CDIP1, PTEN, ITGB3BP,
RHOT1, PRKCB, GOT2, DERA, MDM4, ISOC1, UBE4B, POLR1E, PIK3C2B, PEAK1, TCF7, HES2, ENDOD1, ST3GAL4, RNF14, FAM20B, AMOTL2, ZNF554, LURAP1, NKD2, HERPUD1, KHSRP, WTIP, RHEB, MYLIP,
SLC25A35, MSH3, SSX2IP, CDC42SE1, FHIP2A, MTRES1, SLC35F6, CACNB3, ACACB, CENPX, LRP12, H2AC4, ITM2C, BCL2L11, E2F3, RABGEF1, FAM24B, ST7, UGP2, BTBD3, WNT11, NAB1, PHF10, RSPO1, IGFBP5,
UCK1, WEE1, HNRNPA3, PURB, RAB12, PRIMA1, IDH3G, HIRA, POC1A, RSBN1, SLC35A3, DPP3, RELL2, TRIM8, RNASET2, TATDN2, ACTN1, MAP1A, CA8, VGF, PMS2, SF1, NUDT8, FAM3A, PHLDA2,
RHOG, FBXL8, OVCA2, CCDC136, PANK1, CELSR3, RAB14, ST7L, THBS1, ELF1, FGD6, SLC29A3, FAM120A, KCNIP2, OPLAH, TMEM237, PTAR1, ELP6, TANC1, PCMTD1, POLR2A, GPX4, POFUT3, DOK1, HOXA5,
DNAH11, WDSUB1, STC2, PRSS36, HCFC1, PPP2R2A, CAMKK1, AHCYL2, ZNF721, CLBA1, MAP2, THEM6, DMWD, YEATS4, PADI2, CORO2B, FUBP3, RIMS3, UAP1L1, PRMT1, GLIS2, CLDN6, TENT5C, PHF23, JUN,
NECTIN1, UBAP2L, BNIP2, GRIK4, OLFM2, LIAT1, MTCH1, FAM227B, MIB2, ZNF713, YIF1A, EME2, WDR88, DTD1, GTPBP6, DDB1, PPIB, DHRS4L2, HINT3, INPP1, ZNF10, METTL21A, MERTK, LZTR1, LRRC75B,
NAXD, IMPDH1, NOP2, FANK1, PEX26, G6PD, ENTREP2, C21orf58, CDC25C, WIPI2, VPS18, PARN, ATP5MJ, EBF4, ZC3H14, LRRFIP1, LCA5L, MRPS15, SPESP1, TRMT2A, ANKRD24, EFNB2, LEMD2, HBS1L, KHDRBS3,
CLK2, ELF2, SPATA20, VTI1B, DCBLD1, RCBTB1, MRPL20, SS18, HNRNPH3, USPL1, WWTR1, TTC21B, ZMYND12, POLDIP2, EIF4A1, PPP5D1P, HABP4, AMDHD1, ZHX1-C8orf76, HSD11B2, TEAD3, NDST1, TUBB2A, DESI2, PRKD1,
RASAL2, MYO18A, CTNNBIP1, PPP1R37, TMOD2, DRC8, MKNK2, PFN2, EMILIN3, ARHGAP45, ZNF589, NKAIN4, DSG2, PPP1R9B, NOL9, ACOX1, MRPL38, SPG7, DCAF12, PRR14L, ATL3, SLC9B2, C11orf91, SULF2, DELE1,
SOCS7, SPRY2, PREPL, DOLK, MRTO4, RAPGEF1, GRK6, KCNH1, UBE2D3, RCN3, DUSP9, INPP5B, VPS26B, CRELD1, NGRN, ZNF346, SIDT1, KLF3, SERTAD3, SATB2, TMEM175, MST1R, IFT140, FGGY, LSM1,
C1QL1, DEK, TRIM17, NRG2, DDX6, MIER1, ATOSB, YTHDF2, RAB40B, MORF4L2, CAPN5, SCFD1, CNOT6, GRHPR, RNFT1, PACSIN2, SERPINB1, PLEKHF2, PRR3, GMCL1, PDXP, WDR43, AP3S1, SYCE3, PLPPR2,
EWSR1, H2BC4, EGFL7, TIGAR, HNRNPUL2, PIEZO2, GIPC1, CSNK1D, SLC35A4, QRICH1, NAGK, NFATC3, PGD, IFT74, STK25, BCL7C, MED8, PPP2R2D, DLG4, RELN, ACVR2B, AFMID, JAG1, ZDHHC21, ABHD5,
SELENOV, C1orf53, RPP25L, C6orf120, COPG2, PTOV1, COL9A3, RP9, KRT10, LYL1, FAAH, RBM12, CAMK2D, IQSEC1, SH3GL1, RHOBTB3, DEAF1, ZDBF2, ALPL, CASTOR1, TCF12, RALGDS, RAP1A, LEPROTL1, NAA30,
HOXA13, MAP2K4, SAMD3, TMEM61, ACHE, CMTM8, POMK, FLYWCH1, FAM111A, TRMT112, HDAC1, MADCAM1, PLCB4, RREB1, SEMA6C, ZNF180, FUOM, FOXO1, CCT4, ANKLE1, SLC46A1, ACBD7, PRKAG1, P4HA1, HNRNPU,
FBXW5, USP9X, TTLL4, PPP6C, SESN2, PPP1R3E, MROH6, CISD2, SIRT2, NANP, NLRX1, COPS5, TRIAP1, ZNF500, RAD1, MYO1B, TMEM44, PPP3CC, THAP8, RCE1, ADPRS, KMT2C, TDRD3, RNASEH1, GRIN3B,
KIAA1549, MTMR10, HMGN2, LMNTD2, NRBP2, ELAC2, STOML1, DENND2B, ABCF1, SPOPL, SART1, UBTF, RHCE, CAPN7, SLC35E1, NAPEPLD, DERL3, TTC9C, LRATD2, EFCAB13, APAF1, DUSP22, TASOR, RIT1, PLXNA3,
SCAF8, FGL1, NEO1, SLC39A7, MANSC1, GNB1, CYP11A1, ARHGEF3, MIPEP, AP5S1, CCN1, PRKAR2A, LRWD1, BZW2, DNAJC6, ALKBH4, FAM120AOS, SYPL2, TSC22D2, KPNA2, CEBPB, KLHL36, PPM1N, ZCWPW2, PMS1,
FXR2, ALG9, TIMM44, KAT6B, PFN4, TSPAN4, SARAF, BSN, MOCS1, SSU72, CD72, BCCIP, NPTX1, BARHL1, CCDC12, ODAD1, ALG6, PPT1, EEF1AKMT2, CCDC42, CDCA2, GOLGA8B, EIF2B5, FAABTP, CGNL1,
CDK6, BAG5, SMKR1, DVL1, TNFAIP1, HIPK2, BAX, MAPK11, ERF, WASHC4, NUDT22, FAM171A2, ETFDH, RAI14, ZC3H12C, HSF4, MYO9A, CYB561, NFE2L1, C3orf80, MCUB, BBIP1, PRDX4, HSD17B6, SUV39H2,
MTHFR, PRDX5, RING1, PRUNE1, MAPK8IP2, PARP3, PSME4, ADCY4, ARL8A, ISM2, ZHX1, FRAT1, HARBI1, NR4A1, UBC, MOCOS, TMEM128, NFKBIA, ATIC, TRIP10, ZNF609, ERLIN2, CEMIP, ATXN2, MAN2C1,
POLH, RMND5B, ORC5, LY6E, ZBTB39, ANKRD37, MYL12A, PRR18, RABL6, SMYD2, NGFR, DRC3, STEAP1, PI4KA, PROSER2, MZT2A, SRXN1, MAGI1, SRSF11, BLTP2, PLEKHH3, SNF8, WDR81, GPSM3, USP32,
CABLES2, PFKL, NANOS1, CHAF1A, RBBP6, UFD1, ALKAL2, ZDHHC12, PPP6R3, NRIP3, SOS1, SPG21, PDIA4, ABCA5, RPS15, CDKL1, LRRC8D, IGF2R, GEMIN4, C1GALT1, DOCK5, YME1L1, GPCPD1, SEZ6L2, VAPA,
CREB3, CD58, ABTB2, ENAH, CLIC4, VCP, FLYWCH2, LRRC74B, PLAA, CEP43, CNOT6L, SLC35B1, EZH2, IRS1, NCOA4, NLRP1, TMCO4, MAVS, EIF2B4, SMG5, MAP4K1, PABPC1L, MMD, CMTM7, SPAG9,
BRD10, HDHD2, EMD, CNN3, EVPL, ABHD14A, NUP188, MBOAT1, CATSPERD, WNT9B, FILIP1L, BEX3, KMT5B, ECE1, ANKRD31, RMDN3, SNAP47, SNRNP25, PDCD6IP, RTN4R, CYSTM1, TMPPE, FSTL3, SAXO1, FAM20C,
RCAN3, DEPDC7, SETX, CDH15, ACAD9, PNPLA7, FOXA2, LMF1, ZFAND2A, CCNJ, BHMT2, ECD, MTFP1, ATP9A, SLC16A9, SLC8A2, CIBAR1, LENG8, EDA, GATAD2A, ACADM, SCAMP5, VLDLR, CYTH2, AGBL5,
FBXL2, DNAAF19, SH3YL1, UBE2K, COX4I1, PRDM4, CXXC5, PITX1, NPTXR, RASSF5, PANX1, LTBP3, ITGA3, TEF, PELP1, AP1G1, LSR, TEX30, NARS1, ZNF778, ZC3H3, CASK, NUDT3, MAN2B1, MTMR1,
HSPE1-MOB4, PLEKHG3, DYNC1I1, RPL7A, SPRYD3, CDC42BPB, JMJD6, SYCE2, SLC30A1, LRRD1, MDM2, ARHGEF40, ELOB, MNMIP1, C1GALT1C1L, SEMA6B, HOMEZ, MAP1S, PYGB, TMEM123, EEF2, IHH, CCDC83, ZNF775, ZNF598,
PUS1, SUPT4H1, LIME1, CDC40, WNT2B, ADAMTS1, DPP4, ZNF800, GLRX3, DGCR6L, EXOC7, GCHFR, KNOP1, USP27X, EML3, TFAM, MTCP1, SRSF7, SPSB3, KANK2, EPHX2, EGLN3, SYK, RER1, KCTD11,
RBP4, HOXC6, RBX1, ATP6V0A1, H3C1, GTF2E2, FRA10AC1, STXBP1, C1orf122, AKAP19, IFT54, PROCA1, BCL2, CIC, PHF8, USP2, ATP2B1, SLC43A1, SDC1, TMEM50A, ATF1, ATE1, ATMIN, EMP2, ARFGEF2,
EIF4G2, RAB3IL1, PKMYT1, ARHGAP6, TOR2A, PLEKHA1, C1orf52, NAA60, POMT2, MCCC2, TCEA2, C1orf216, PRKAR1A, ERLEC1, FGFR2, NARF, ULK3, LRRFIP2, CMTR2, MGAT1, AMFR, NIT1, VMP1, PSMG1, GDPD5,
NLE1, DEDD, STRN, PGP, STK38, ETHE1, GPC5, NUDT4, NEK4, PPP4R2, FUZ, MBNL1, AHI1, PAM16, LAMC3, ANKRD28, A2M, SHROOM2, RAB15, IFNLR1, PPARA, PLAGL1, SCNN1B, CDKN3, TVP23C,
TRAF4, VPS4A, STK11, JOSD1, KATNA1, RAB11FIP2, CHCHD3, LSM14A, PLEKHG2, NMU, ANO10, ZFP82, WBP4, NFYC, AJM1, SF3B2, QDPR, TAP1, ADAMTSL2, C2CD2L, TGIF1, BACH1, HIRIP3, PITPNC1, MTSS2,
TGIF2, DAPK2, PDP2, PGBD3, ALDOA, EXOSC7, CNP, RNF111, RASL11A, DDX51, SLC15A4, ARL6IP1, PROS1, TNKS2, CA7, SCRN1, MICAL3, SKP1, SAE1, SMDT1, HEXD, PDE6D, ALDH1A2, LRP3, TAP2,
CCDC57, TGFB1, SPAG4, REXO1, MAP3K12, ABCC5, SSBP3, NR2F2, PXT1, TMEM129, RALA, RPA1, ASPH, RAB11A, TBC1D10A, TSEN54, MALT1, ABI2, VEGFC, GSN, C1QL4, FOXD3, MICALL2, ECHDC2, TIRAP,
CILK1, EEF1A1, SRM, PIK3AP1, NDUFAF8, RB1, RPRD1A, GPBP1, EZH1, STRADB, MSL1, CAPZA1, TTPA, ATL2, TM2D2, PIGA, ZNF420, ABL1, DPY19L3, FAHD1, NR2F1, CFAP410, SLAIN1, PRXL2A, PTBP2,
ZNF7, GK5, PAXIP1, PARP16, KCNB1, MDGA1, DLX1, P2RX4, TBC1D13, DIABLO, NHLRC3, SP5, SEC16A, ALG12, DBR1, ARHGAP12, LRP5L, DPYSL2, MAP3K5, STMP1, MRPL12, MIOS, MYO1D, NCAPG2, C3orf38,
HS3ST3A1, PDE3B, GORASP1, B4GALT7, RAVER2, BACE2, TMEM86A, CACNA1G, PEBP4, ERGIC3, NSFL1C, TADA2B, PRICKLE1, KLHL8, CEP126, CFL2, BID, KCNH2, C2orf81, ZNF185, CPTP, UNC93B1, SP3, VEZT, TEX10,
KCNJ11, IDH3A, POMGNT2, KRCC1, ESYT2, NET1, GPAA1, TOB2, ACAP2, PARP8, DST, CMC4, REEP2, TGFBR3L, ZNF496, PSMB9, UBN1, CHMP5, CIPC, TRPC3, CENPB, CLPTM1L, ABHD12, TRIP12, FKBP5,
LUC7L3, USP19, ZMYND15, TNFAIP3, UPF1, PI4K2A, ZBTB7B, NAA35, E2F4, HEBP2, SNRNP200, ZC3HAV1L, IRF2BP1, SURF2, ZNF860, PLAGL2, RRAGA, FAM76B, SLC35F2, GPATCH8, TELO2, ADCK2, SLC30A7, CCDC91, GLDC,
NOL3, RFNG, CLDN23, LETM1, TSLIG3C, ERO1B, ZC3H4, NAPA, POLE4, IRF7, COXFA4L3, BTRC, SLC5A2, HLF, SPART, AURKAIP1, OSBP2, TMEM131L, ZNF70, CKAP5, STX10, TRIM27, CEP55, FBXO24, THAP12,
ACSL4, SLC25A28, ANKHD1-EIF4EBP3, METTL23, SRSF4, TERF2IP, ZFP36L2, YWHAH, AMZ2, IFT25, ADCY1, DDIT3, HMCN2, HYLS1, KLF16, PAXBP1, ICE1, ANKRD40, ZMAT3, METTL9, RUSF1, TK2, DDX1, SNRPD2, POU2F1,
SLC5A3, POLR3C, SLC30A5, OSCAR, POLR2D, ZKSCAN2, CFAP298, FANCG, NSMCE4A, PDLIM7, PABPC4, AQP11, BAIAP2L1, PSMD2, SEC22C, CACYBP, UHMK1, POLR3E, PEDS1, RRP7A, SUGT1, VPS37D, LARGE2, TMEM182, TAF4,
GCH1, SRCAP, KIFC3, STX16-NPEPL1, MDH2, FADS2, GGH, IRF1, SIRT6, RASL10B, SMYD4, DAPK3, NHERF2, HNRNPUL2-BSCL2, HELZ2, DNAJC25, OSGIN2, KIF3A, SLC35H1, DBNDD1, RGL3, MICAL2, ANXA11, FBXL14, INAFM1,
MTHFS, OGFOD3, ADK, CYP26A1, TNFRSF11A, PCGF3, HAUS4, NLRC5, ILKAP, NEK9, PRDM12, NIBAN2, ZMYND19, MACF1, KLHL24, DUS4L, RPH3AL, C1orf174, NOS3, CLOCK, UBXN2B, ATRIP, GPC1, PXN, SERPINB6,
C1QBP, NTAN1, XTBD1, SLC22A23, CNOT8, TPI1, CMTM3, H2AC6, HDAC4, ARRB2, FAM13B, PMEPA1, HSPB1, CTTN, MCPH1, COL9A2, ABHD14A-ACY1, PPM1K, ACTN3, APTX, FZD6, ASH1L, GFER, TMEM37, SOAT1,
ATXN1, GTPBP2, ACP1, PLIN3, SEPTIN11, PRKACA, DTYMK, CAB39, GLMN, FBXO4, YPEL1, KCTD18, CHKA, CSNK2A1, DIP2B, UBE2G1, PLCD3, PRELID3A, MSL3, PIP5K1B, IQCK, KLHL26, XYLB, NDUFV3, ATG10,
GSK3B, SLC24A1, NCOA3, TPCN2, CDIPT, PLLP, CTSH, RPL6, BLVRA, MARCHF2, VPS54, ST13, ASB1, BBS2, GPAT4, NDUFAF6, HYOU1, HSPD1, EXOSC8, MTG1, PIM2, RNF139, TACC3, TEPSIN, RELA,
PIGO, NFE2L3, FBXO7, MRNIP, NUP43, OCLN, EHD3, SLBP, APOO, NCBP2, TCAIM, SLC44A1, TSR3, SLC39A14, ACSL1, DCAF11, PPIA, PLEKHM1, EIF2B1, FGF11, LSM6, MLLT3, ITPRID2, LAP3, BRWD1,
SVIL, ZDHHC7, NDUFA3, KIF2A, NIP7, ORAI1, RAPGEF5, CLTC, ADPRM, EP400P1, VASP, CCDC24, ELOVL5, ARID1B, THOC3, AXIN1, CDCA5, RHOT2, ZFAND3, HAAO, MIA3, ASCC1, GSTZ1, ZNF398, ZNF524,
EXT1, PACRG, CFAP73, ADRA1D, SRRM1, SNX25, VANGL1, ABTB3, PRMT9, ACTR5, TMUB1, ARL8B, ZNF704, MELK, ZC2HC1C, MRPL57, SNX11, OAZ2, ARRB1, TLN2, GSE1, CYTH1, SIL1, SUCLG1, TNRC6B,
TMC7, MBD3L1, NXT1, C21orf91, POLR2H, UCKL1, NKPD1, RXRA, TOR1B, BEND6, SLC35A2, SPC24, HK2, MAZ, PDK3, TMEM18, SCN9A, SMIM19, CAMK2G, ADGRA3, DKC1, TICAM2, WARS1, SLC9D1, PPCS,
TRAF1, PCYT2, RHPN1, HDAC5, RWDD1, SEPTIN7, NME6, GNAZ, SCO2, GALNT18, BHLHE40, CAPN10, ROCK1, FOSB, CNPPD1, LPCAT3, PTGES3L, EIF5B, SMAD7, MON2, CEP112, NIPAL1, RITA1, MYG1, TRUB2,
IFFO2, CCNG2, CRELD2, PSMG3, TMEM63A, POU4F1, TIMM50, ZNF18, ZC3H18, AHNAK, PPP1R13B, FAM151B, TUBA1C, CPSF4, HSF2BP, HMG20A, CAPZB, ITGA4, GCC1, CFAP184, APBA3, PTP4A1, VPS37A, PRDX2, EEFSEC,
C7orf25, UBQLN1, FAM193A, RCCD1, PYCR1, CCDC43, ZMYM2, COQ8B, ACADS, BCL7A, P3H3, RABGGTA, TMEM134, GATA6, KLK3, TXNDC5, TTPAL, PPM1E, SH3TC1, SMIM29, MCM4, NACC2, MTX1, LACTB, ALDH5A1,
MCU, SACK1H, MINK1, RBL2, GEMIN7, CCNF, HTR5A, CYP20A1, NUDT1, FIBCD1, PPP2R3B, CLIP1, RPRM, MRFAP1, MXRA7, SLC25A15, E2F1, ADSS1, ASNS, C7orf57, AEBP2, LUC7L2, MPLKIP, ETNK1, SLC35A1,
THBS3, UBE2E3, UBA2, ZFY, NFKBIB, SEMA5B, CDC25A, ZNF692, SLC9B1, PACRGL, TFEB, MPC2, UBXN7, LGALSL, FBXW4, PIK3R2, TDH, SCN8A, SLC25A12, CCS, FRS3, RRBP1, GTF3C4, MMP24OS, NINJ1,
FKBP1A, DNAJC5, STARD9, FARS2, ZNF511, PIK3CB, FBXO11, ZFAND6, MLST8, RHOC, ZNF652, ADCK1, ETNK2, ADAM9, TTC39C, TMEM254, TAS1R1, TARDBP, OXSR1, B3GAT3, MGA, SEC23A, TPM4, CAMSAP1, TOB1,
PUM2, TMCC1, RAPH1, PXDC1, MAP1LC3A, PTGER3, AFG3L2, CIRBP, DDX42, C19orf12, SPTAN1, SYNJ1, SENP8, VHL, MRM3, ETV2, SH2B1, SLC12A6, NRXN2, IGFBP6, IL13RA1, ACAT1, SCNN1G, SIAH1, LIMS2,
ARL5A, CCNE1, KATNBL1, KRABD2, SOX18, RNF170, CPSF1, RFESD, UBXN2A, BLTP3A, SCAPER, NXN, PRNP, NFAT5, DRAM2, ZNF354A, VWCE, KLF6, ZNF326, ATP5ME, PTGFRN, ARHGEF28, NUDT18, AP2A2, ANKHD1,
MAD2L2, KATNB1, TRAPPC11, AVPI1, NEIL2, PDF, PRPF8, RAB1B, ADARB1, ZNF646, ARID3B, EEF2K, YTHDF1, SLC38A12, MIF4GD, NPRL3, MGAT4A, H2BC5, CRK, CTU2, CRPPA, MTURN, NPPB, TRIO, SCAND1,
RHOQ, TONSL, SLC71A1, PPAN, EPHX1, NSMCE3, COQ6, REN, ZDHHC20, MTHFD1L, PLOD2, HLA-DMA, UGGT2, HPS4, R3HCC1, ZNF23, NUTF2, OGFR, ISM1, TRIM47, KPNA5, TRMT61A, HIPK1, TXNDC9, ATXN2L,
FAHD2A, MRPS6, AK6, HPCAL1, HAPSTR1, USF1, ISCA1, ZHX3, DHX9, PCSK4, EPS8L2, ZFX, SMARCA2, MEGF6, RIN3, ATP6V1A, HINT2, ZNF653, FAM91A1, TMEM179B, ODF2, IGHMBP2, POLD1, TLCD3A, ARRDC1,
GDPD1, LRBA, CFAP90, GET4, ITGA2, ARHGAP5, UBR4, GPLD1, HES6, MRPL11, CYB5D2, PSMD7, AGAP3, POGK, DCAF5, EPHA2, ACYP2, DENND5B, RCC2, TAF4B, CNMD, MROH1, SMG9, CHAC1, TP53BP1,
SFPQ, ALMS1, MED25, IDI1, BAG1, CCNK, ARFGAP2, DDX3X, SNED1, SLC12A5, GTF2H5, HACE1, VOPP1, OSBPL9, KCTD7, SUV39H1, DNAI4, TCFL5, LBHD2, ZNF786, RC3H2, DTNB, ASMTL, FLOT1, HOOK2,
METTL5, NFRKB, ZSWIM7, TUBG2, ANP32A, UQCC5, CHPT1, PPP1R14B, MOSMO, SHCBP1, ARFRP1, PDE4A, DNAJC10, GATD1, BCAR3, NT5DC1, KYAT1, TSPAN12, STON2, IL17RA, BTBD7, GSPT1, USP42, SIX1, NCBP3,
SLC5A6, POLR3G, EMC9, EXOSC3, HNRNPR, H2BC26, ACTG1, EPHB4, PSMD9, PPCDC, LYSMD2, HSPA9, KMT2D, PXYLP1, KCTD21, CDK4, VDAC2, CHIC2, LOXL3, EIF3K, SLC31A2, RGS9BP, FRAT2, SLC25A10, SHOC2,
PSMG2, RSAD2, TMEM165, PGK1, MIER3, DALRD3, ATP8B3, CCSAP, DUT, SPOCK1, RPS17, FYTTD1, BICDL1, NAA50, SEC24D, PLEKHB2, ERMARD, RAB32, GLUD1, ROPN1L, RASGEF1B, MRAS, UBE3C, OTUD5, LYRM1,
KCNH5, STN1, ACTR8, LRFN5, CFAP298-TCP10L, ANKRD11, ADAP2, DPY19L4, COXFA4, PON2, SFT2D1, BRMS1L, SKIC8, NBEAL2, CASC3, THRB, SEPTIN8, PDE7A, PRRT1B, ZNF264, MAP4K3, HK1, CCDC9, KCTD2, ALOX12B,
NFKB2, SFMBT1, DHRSX, DDHD1, VCPKMT, DNAI1, RBBP8, SNX4, WDR53, SDE2, MAPT, SMIM13, KICS2, PHF11, RPS19, PIN1, ARFGAP3, CRISPLD2, FLII, ATAD2B, NOC2L, DNAAF1, TMEM200B, SLC52A2, PRKAR2B,
ADM2, FPGS, BMP8A, ATP6V0E2, CASP3, OBSL1, JAKMIP1, ORMDL3, TMEM132A, FAM81A, PTMS, DBF4, CIAO1, GGNBP2, WRNIP1, TANGO2, HTT, ARMC10, GALNT1, C15orf61, LPCAT1, GTF2A1, MRM1, TOMM22, NEURL3,
PRC1, RAD23A, ELOVL1, ARHGAP21, FGD4, FOSL2, ARL4A, TRIM14, SEC63, MT2A, EFL1, ZNF740, EMC1, ZNF703, CRLS1, BUD31, ARV1, TASOR2, FUCA2, SSB, NDOR1, YPEL3, ABHD1, ZNF644, SMARCB1,
MARVELD3, CYP2U1, NMT1, GRIN1, NUP214, ZNF688, YIPF1, DNPH1, PLEC, NFKBIE, ACAA2, OTUB1, RHBDL1, RPL35, RTTN, SSR4, AK4, BIRC2, ALDH2, CD99, LDLRAP1, AKAP1, APOB, TMEM74B, CLPP,
ZMYM5, PPEF1, CCDC7, ALKBH7, LIN9, PLD2, XPO1, PRKRA, MAP4, ITGB1, TRIM33, ICA1L, MCF2L2, HSDL1, BMI1, PCTP, ENTR1, NCAPD3, GRSF1, DENND6B, ZGPAT, CEP57L1, PFN1, FBXO31, AFG2A,
RADIL, TRMT6, FAM20A, MYO9B, ZER1, SEH1L, SBF1, TRAM1, MMP11, GNAI2, SLC18B1, ZCWPW1, NAAA, GLB1, RARA, STAU1, NR2F6, RGS3, CAPN14, PDXDC1, IER5L, FADS1, CARMIL1, KCNK12, SET,
YAP1, STARD3, WFDC3, TUBB, ARL10, CCDC125, ZNF621, LSM12, LZTS2, IER2, ITGAV, CTNNBL1, HEATR5A, GBA2, SETBP1, C16orf95, KIFC2, PRMT7, JDP2, AGK, SIPA1L1, PLCD1, RBM4B, WHRN, F2R,
CHN2, TWF1, TRIB2, CLN6, EPS8L1, BFSP1, POFUT1, TTC17, ANKRD16, SYT17, PTPRM, PAPSS1, COMT, EVL, STIM1, PLK1, ZNF275, BRAP, WDR27, ACE, TAF15, CPEB2, MECP2, VKORC1, CYREN,
PIM1, FZD7, KIAA0319, MED15, MGME1, MATN3, TEX264, RSPRY1, CZIB, SEC14L1, IL17D, RALYL, CHID1, ZBTB25, HPS6, ABCG4, INTS8, CYB561D1, CERS6, PPP4R1, RFX2, ASXL1, OAF, ZNF276, PTPRK,
ZNF672
